cell proliferation involved in kidney development
Danio rerio, ZFIN single-gene phenotypes, by affected structure or process

The multiplication or reproduction of cells, resulting in the expansion of the population in the kidney.

Identifier: GO:0072111
Parent terms: is a cell population proliferation; part of kidney development
Child terms with annotated genes: cell proliferation involved in pronephros development (1)
Aspect: biological process

Genes whose perturbation gives this phenotype (1):
- dnaaf1 (dynein axonemal assembly factor 1): (increased occurrence) dnaaf1<hu255H/hu255H> (TL) ZDB-PUB-080414-5

Further genes annotated to more specific terms (1):
- pkd2 (polycystic kidney disease 2)
